# Hypothetical Network for Drug Addiction

Organism: Mus musculus
Source: miEAA, miRPathDB WikiPathways mature

microRNAs (3):
- mmu-miR-27a-5p
- mmu-miR-3098-3p
- mmu-miR-10a-3p
